GO term: syntrophin complex
Species: Drosophila melanogaster
Database: Gene Ontology annotations
Description: A protein complex that includes alpha-, beta1-, beta2-syntrophins and syntrophin-like proteins; the syntrophin complex binds to the second half of the carboxy-terminal domain of dystrophin; also associates with neuronal nitric oxide synthase.
Identifier: GO:0016013
Parent terms: is a plasma membrane protein complex; part of dystrophin-associated glycoprotein complex
Aspect: cellular component
Evidence codes: NAS non-traceable author statement

Genes annotated directly (2):
- Syn1 (Syntrophin-like 1): part of, NAS PMID:11018515
- Syn2 (Syntrophin-like 2): part of, NAS PMID:11018515
